Set: PMC6449397-41467 2019 9533 MOESM10 ESM.xlsx-CDK8 25K ProtGroup-Gene Names CDK8
Species: Homo sapiens
Database: Enrichr library Rummagene kinases
Study: PMC6449397
Set type: gene sets mined from supplementary tables of open-access papers
Resource: https://rummagene.com/

Genes (846):
AARS1, ABCB6, ABCF1, ACADM, ACAT1, ACLY, ACTB, ACTBL2, ACTG1, ACTN4, ACTR2, ACTR3, AGTPBP1, AHCTF1, AHCY, AHNAK, AIFM1, AIMP1, AIMP2, ALB, ALDOA, ALDOC, ALYREF, AMBP, ANP32A,
ANP32B, ANP32CP, ANP32E, ANXA1, ANXA5, AP3B1, AP3D1, APEX1, AQR, ARCN1, ARF4, ARG1, ARGLU1, ARHGDIA, ARL6IP4, ARPC1B, ARPC3, ARPC4, ARPC5L, ASPH, ASS1, ATAD3A, ATAD3B, ATAD3C, ATP2A2,
ATP5F1A, ATP5F1B, ATP5F1C, ATP5F1D, ATP5MF, ATP5MG, ATP5MGL, ATP5MK, ATP5PB, ATP5PO, ATP8B2, ATXN10, AZGP1, BAG2, BANF1, BASP1, BCAP31, BCAS2, BCLAF1, BOP1, BSG, BST2, BTF3, BUB3, BUD23,
BZW1, BZW2, C1QBP, C4BPA, CACTIN, CACYBP, CAD, CALML5, CALR, CALU, CAND1, CANX, CAP1, CAPRIN1, CAPZA1, CAPZA2, CAPZB, CASP14, CAT, CAVIN1, CCDC59, CCDC86, CCNC, CCNK, CCT2,
CCT3, CCT4, CCT5, CCT6A, CCT7, CCT8, CD44, CD55, CD59, CDC40, CDC5L, CDK1, CDK8, CFAP20, CFL1, CHCHD3, CHERP, CHMP4B, CHMP4BP1, CHTOP, CKAP4, CKAP5, CKB, CLIC1, CLTC,
CNOT6L, COPA, COPG1, COX7A2, COX7A2P2, COXFA4, CPS1, CPT1A, CRNKL1, CS, CSE1L, CSTA, CTPS1, CTSZ, CWC22, CYB5R3, DAD1, DAP3, DARS1, DCAF13, DDX17, DDX20, DDX41, DDX46, DDX5,
DDX56, DHX15, DHX9, DLD, DMD, DNAH2, DNAJA1, DNAJA2, DNAJC19, DNAJC24, DPEP1, DSC1, DSG1, DSG2, DSP, DUT, DYNC1H1, DYNLL1, ECH1, ECHS1, ECI1, ECM1, ECPAS, EEF1B2, EEF1D,
EEF1E1, EEF1G, EEF2, EFTUD2, EGF, EIF2S1, EIF2S2, EIF3A, EIF3B, EIF3E, EIF3F, EIF3H, EIF3I, EIF3K, EIF3L, EIF4A3, EIF4B, EIF4G1, EIF5B, EIF6, ELAVL1, ELOVL1, EMD, ENAH, ENO1,
ENY2, EPPK1, EPRS1, ERH, ETFA, EWSR1, EZR, FABP5, FABP5P3, FAM120A, FARSA, FASN, FBLL1, FEN1, FH, FIP1L1, FKBP4, FLG2, FLNA, FLNB, FLOT1, FLOT2, FSCN1, FTSJ3, FUS,
G3BP1, G3BP2, G6PD, GANAB, GAPDH, GART, GCN1, GDI2, GEMIN4, GEMIN6, GFPT1, GNAI2, GNAI3, GNB1, GNB2, GNB4, GNG12, GNL3, GPATCH4, GPATCH8, GPI, GPRC5A, GSN, GSTK1, GSTM3,
GTF2I, GTPBP4, H1-5, HACD3, HADHA, HADHB, HASPIN, HDGF, HNRNPA0, HNRNPA2B1, HNRNPAB, HNRNPC, HNRNPCL1, HNRNPCL2, HNRNPCL4, HNRNPD, HNRNPDL, HNRNPF, HNRNPH3, HNRNPK, HNRNPL, HNRNPM, HNRNPR, HNRNPU, HNRNPUL1,
HNRNPUL2, HPD, HRNR, HSD17B10, HSD17B11, HSP90AA1, HSP90AA4P, HSP90AB1, HSP90AB3P, HSP90B1, HSP90B2P, HSPA4, HSPA5, HSPA8, HSPA9, HSPB1, HSPD1, HSPE1, IARS1, IDH1, ILF2, ILF3, IMMT, IMP3, IMPDH2,
IPO4, IPO5, IPO7, IPO9, IQGAP1, ITPRID2, JUP, KARS1, KHSRP, KIF14, KPNA2, KPNB1, KRT1, KRT10, KRT13, KRT14, KRT15, KRT16, KRT17, KRT18, KRT2, KRT23, KRT4, KRT5, KRT6A,
KRT6B, KRT6C, KRT7, KRT77, KRT78, KRT79, KRT8, KRT80, KRT9, LBR, LDHA, LDHB, LGALS1, LGALS3BP, LMNA, LMNB1, LMO7, LRPPRC, LRRC59, LUC7L, LUC7L2, LUC7L3, LYZ, MACROH2A1, MAGED2,
MAP4, MAP7, MARCKS, MARCKSL1, MAT2A, MATR3, MCM2, MCM3, MCM4, MCM5, MCM6, MCM7, MDH1, MDH2, MED1, MED10, MED11, MED12, MED13, MED13L, MED14, MED15, MED16, MED17, MED18,
MED19, MED20, MED21, MED22, MED23, MED24, MED27, MED28, MED29, MED30, MED31, MED4, MED6, MED7, MED8, MED9, MIF, MISP, MRPL13, MRPL15, MRPL18, MRPL2, MRPL22, MRPL23, MRPL27,
MRPL28, MRPL37, MRPL38, MRPL4, MRPL41, MRPL43, MRPL44, MRPL49, MRPL9, MRPS14, MRPS16, MRPS17, MRPS18B, MRPS2, MRPS21, MRPS22, MRPS23, MRPS27, MRPS31, MRPS35, MRPS5, MRPS6, MRPS7, MRPS9, MSH6,
MTA2, MTHFD1, MYBBP1A, MYH9, MYL6, MYO1B, MYO1C, MYO1E, MYO5A, MYO5B, MYO5C, MYO6, MYOF, NACA, NAP1L1, NAP1L4, NDUFA9, NDUFB10, NDUFB9, NDUFS3, NHERF1, NIFK, NKAP, NKAPD1, NOC4L,
NOL7, NOLC1, NONO, NOP14, NPM1, NPM3, NSUN2, NUCLEOLIN, NUMA1, NUP155, NUP160, NUP205, NUP85, NUP93, OLFM4, OSBPL3, OXCT1, P4HA1, P4HB, PA2G4, PAICS, PAM16, PARK7, PARP1, PAXBP1,
PC, PCBP1, PCNA, PDCD6IP, PDHB, PDIA3, PDIA4, PDIA6, PEBP1, PES1, PFDN2, PFKL, PFKM, PFKP, PFN1, PGAM5, PGD, PGK1, PGM1, PHB1, PHB2, PHGDH, PKM, PKP1, PLEC,
PLIN3, PLP2, PNISR, PNP, PODXL, POLDIP3, POLR1A, POP1, POR, PPA1, PPIA, PPIB, PPIG, PPP2R1A, PPT1, PRDX1, PRDX2, PRDX3, PRDX6, PRKDC, PRMT1, PRP4K, PRPF19, PRPF3, PRPF31,
PRPF38A, PRPF4, PRPF40A, PRPF6, PRPF8, PRSS1, PRSS2, PRSS21, PRSS3, PRSS3P2, PSMA3, PSMA4, PSMA5, PSMA6, PSMB3, PSMB5, PSMB6, PSMC1, PSMC2, PSMC3, PSMC4, PSMC5, PSMD11, PSMD12, PSMD14,
PSMD2, PSMD3, PTBP1, PTCD3, PTDSS1, PTGES3, PTMA, PTMS, PTPRF, PUF60, PWP2, RAB10, RAB5C, RAB7A, RACK1, RALY, RAN, RANBP2, RANGAP1, RAP1GAP, RARS1, RBBP4, RBBP6, RBBP7, RBM14,
RBM14-RBM4, RBM17, RBM22, RBM25, RBM39, RBMX2, RCC1, RCN2, RFC1, RFC3, RFC4, RNF213, RNH1, RNPS1, RP9, RPL10A, RPL11, RPL12, RPL13, RPL13A, RPL14, RPL15, RPL17, RPL18, RPL18A,
RPL19, RPL21, RPL22, RPL23, RPL23A, RPL24, RPL27, RPL27A, RPL28, RPL29, RPL3, RPL30, RPL31, RPL32, RPL34, RPL36, RPL38, RPL4, RPL5, RPL6, RPL7, RPL7A, RPL8, RPL9, RPLP1,
RPLP2, RPN1, RPN2, RPS11, RPS12, RPS13, RPS14, RPS15, RPS16, RPS17, RPS18, RPS19, RPS2, RPS20, RPS23, RPS24, RPS25, RPS27A, RPS28, RPS29, RPS3, RPS3A, RPS4X, RPS5, RPS6,
RPS7, RPS8, RPS9, RPSA, RPSA2, RRAS2, RRBP1, RRM1, RRP1, RRP12, RRP1B, RRP36, RSRC1, RUFY1, RUVBL1, RUVBL2, S100A11, S100A14, S100A4, S100A6, S100A9, SAP18, SCAF11, SCD, SCG2,
SDCBP, SDHA, SEC13, SEC16A, SEC22B, SERBP1, SERPINB12, SERPINH1, SET, SETSIP, SF1, SF3A1, SF3A3, SF3B1, SF3B2, SF3B3, SF3B4, SF3B6, SFN, SFPQ, SFSWAP, SFXN1, SHMT2, SKP1, SLC16A1,
SLC16A3, SLC25A1, SLC25A10, SLC25A11, SLC25A3, SLC25A5, SLC26A8, SLC2A1, SLC3A2, SLC7A5, SLIRP, SLTM, SMARCA5, SMC2, SMC4, SNCG, SND1, SNRNP200, SNRNP40, SNRNP70, SNRPA1, SNRPB2, SNRPD2, SNRPD3, SNRPE,
SNRPF, SNU13, SNW1, SON, SPINT2, SPTAN1, SQSTM1, SREK1, SREK1IP1, SRP14, SRP68, SRP72, SRPRB, SRRM1, SRRM2, SRSF1, SRSF10, SRSF11, SRSF2, SRSF3, SRSF5, SRSF6, SRSF7, SRSF9, SSR1,
SSR4, SSRP1, STEEP1, STIP1, STMN1, STMN2, STOM, STRAP, SUB1, SUCLG1, SUGT1, SURF4, SYNCRIP, TAGLN2, TALDO1, TARS1, TBL3, TCOF1, TCP1, TFIP11, TFRC, TGM1, TGM3, THRAP3, TIMM13,
TIMM50, TKT, TMED10, TMED9, TMEM109, TMEM33, TMPO, TMSB10, TMSB4X, TNFAIP1, TNPO1, TOMM20, TOMM22, TOP1, TPD52, TPI1, TPR, TRA2A, TRA2B, TRAP1, TRIM27, TRIM28, TRIP13, TRMT10C, TRMT112,
TSC2, TSPO, TSR1, TUBA1B, TUBA1C, TUBA4A, TUBB3, TUBB6, TUFM, TXN, U2AF2, U2SURP, UBA1, UBR4, UBR5, UCK2, UGDH, UMOD, UQCRC1, UQCRC2, UTP4, VARS1, VCL, VCP, VDAC1,
VDAC2, VDAC3, VIM, VKORC1, VPS35, WDR77, XAB2, XPO1, XPOT, XRCC5, XRCC6, YBX1, YBX3, YWHAB, YWHAE, YWHAG, YWHAQ, YWHAZ, ZCCHC17, ZMYND15, ZRANB2
